Organism: Homo sapiens
Source: DSigDB
Evidence: PubChem bioassay activity

Targets (1):
- UBE2N (ubiquitin conjugating enzyme E2 N)

Compound: ifosfamide
